Organism: Homo sapiens
Source: miEAA, miRTarBase mature

microRNAs (15):
hsa-miR-3941 hsa-miR-6776-3p hsa-miR-124-3p hsa-miR-362-3p hsa-miR-154-5p hsa-miR-4704-5p hsa-miR-4672 hsa-miR-329-3p hsa-miR-3143 hsa-miR-6806-5p hsa-miR-5701 hsa-miR-603 hsa-miR-466 hsa-miR-302c-5p hsa-miR-8485

microRNA set: TMEM79
